Organism: Homo sapiens
Source: Rat Genome Database disease ontology annotations
Evidence codes: IAGP association of genotype and phenotype; ISS sequence or structural similarity

Genes annotated directly (1):
- DPH1 (diphthamide biosynthesis 1): IAGP from ClinVar; IAGP from OMIM; IAGP from ClinVar PMID:14744934; 4 more

Disease: diphthamide deficiency syndrome 1
A diphthamide deficiency syndrome that has material basis in homozygous or compound heterozygous mutation in the DPH1 gene on chromosome 17p13.3.
Identifier: DOID:0070477
Synonyms: DEDSSH1; developmental delay with short stature, dysmorphic facial features, and sparse hair 1; developmental delay with short stature, dysmorphic features, and sparse hair; DPH1-RELATED CONDITION; DPH1 syndrome; Loucks-Innes syndrome
Parent terms: is a diphthamide deficiency syndrome; is a syndrome; is a Growth Disorders; is a Psychomotor Disorders; is a Craniofacial Abnormalities
